WAY-278064
Homo sapiens, Probes & Drugs

Targets (9):
- TP53 (tumor protein p53): biochemical pActivity 4.9
- SKA: biochemical pActivity 5.93
- FBXO3 (F-box protein 3): biochemical pActivity 4.8
- LMNA (lamin A/C): biochemical pActivity 6.95
- MEN1 (menin 1): biochemical pActivity 4.95
- RORC (RAR related orphan receptor C): biochemical pActivity 6.12
- KMT2A (lysine methyltransferase 2A): biochemical pActivity 4.95
- HTT (huntingtin): biochemical pActivity 5.4
- KDM4E (lysine demethylase 4E): biochemical pActivity 4.6
